TIE1
Homo sapiens, Harmonizome dataset PhosphoSitePlus Substrates of Kinases

tyrosine kinase with immunoglobulin-like and EGF-like domains 1. This gene encodes a member of the tyrosine protein kinase family. The encoded protein plays a critical role in angiogenesis and blood vessel stability by inhibiting angiopoietin 1 signaling through the endothelial receptor tyrosine kinase Tie2. Ectodomain cleavage of the encoded protein relieves inhibition of Tie2 and is mediated by multiple factors including vascular endothelial growth factor. Alternatively spliced transcript variants encoding multiple isoforms have been observed for this gene. [provided by RefSeq, Nov 2011] (NCBI Entrez Gene Database, 7075)

Link: http://www.ncbi.nlm.nih.gov/gene/7075
Set type: kinase
Association: substrate-kinase associations from low-throughput or high-throughput phosphoproteomics data
Measurement: association by data aggregation

Genes (1):
TIE1
